Organism: Homo sapiens
Source: Enrichr library Rummagene signatures
Set type: gene sets mined from supplementary tables of open-access papers
Resource: https://rummagene.com/

Labelled up (10):
ASB2 KCNG1 PPARD RAB17 RARA RHBDF2 SLC11A1 SLCO4A1 SLFN5 TBC1D9B

Gene set: PMC8058711-thnov11p5831s7.xls-Up-Symbol
Study: PMC8058711
